# Robinow syndrome

Organism: Homo sapiens
Source: Enrichr library Rare Diseases AutoRIF ARCHS4 Predictions
Set type: genes associated with a disease
Resource: https://amp.pharm.mssm.edu/geneshot/

Genes (200):
SENP3, SCRIB, LAMB1, ZNF865, ZC3H7B, SLC12A4, CTB-50L17.10, AGRN, UBTD1, PHRF1, TMEM184B, GPR107, SEPTIN9, YKT6, PTMS, SMARCD1, U2AF2, HNRNPUL1, PLXNB2, NACC1, ANKRD52, HDLBP, PRKCSH, NELFB, PRR12,
ZBTB12, FSTL1, TEAD3, FSCN1, ITGB5, LAMP1, MLLT1, PRRC2B, SHC1, LOXL1, LZTS2, POFUT2, NDST1, KDM5C, LASP1, CDK16, CTNNA1, DAG1, B4GALT2, MGAT4B, BSG, NLGN2, NUCB1, PDLIM7, SLC39A1,
NFE2L1, LSS, LLGL1, CDH24, CD276, AKT1S1, MYO1C, SLC39A7, CRTAP, SNX33, LAMC1, EEF2, RHBDF1, GTF3C1, MXRA8, BAG6, TIMP2, SLC39A13, MTA1, ILF3, GALNT2, CHPF2, GIPC1, SLC4A2, ARHGEF11,
BMP1, NCLN, TPM4, NIBAN2, STRN4, TBC1D16, CDC42EP1, CCAR2, EPHB4, TCF3, CNOT12, PTBP1, ARFGAP1, ICMT, SREBF2, ADAMTS7, TEAD2, PPP1R14B, KDELR1, COL5A2, PLOD1, EVC, RCOR2, TTYH3, MBD3,
MRC2, FLNA, MFGE8, CARM1, GANAB, PXDN, LMNA, BCAR1, TRIP10, ZNF219, INPPL1, YAP1, SZRD1, CDC42BPB, FKBP10, LMNB2, NCOR2, TRIM28, MOGS, ZNF768, SDF4, COL18A1, FZD2, GPC1, EXT1,
SYDE1, ATN1, ADGRA2, CHPF, NECTIN2, BTBD2, EIF4G1, SERPINH1, SELENON, GATAD2A, SCAF1, UBA1, RBM15B, TSPAN4, GCN1, LAMB2, ACTN4, PTPRS, CD81, CKAP4, VAT1, ABL1, CENPB, PTPN23, SPINDOC,
TRIP6, DAPK3, SIX5, INF2, SEC61A1, TRAF7, WIZ, P4HB, FZD7, GAA, LRP1, PLXNA1, CUEDC1, BAX, MMP14, MLEC, FBXL19, PKM, AKT1, SMO, SH3PXD2B, CD151, PLCB3, AP3D1, ERF,
CYFIP1, DBN1, NFATC4, TAOK2, ARHGEF17, MEGF8, DOT1L, MARVELD1, PTK7, CSNK1E, ACTN1, INTS1, PRRC2A, NT5DC2, ATAD3A, TUBB6, APH1A, SCARF2, SMG5, FGFR1, EFEMP2, KIRREL1, COL5A1, SH3BP4, KHSRP
